# subcellular morphology: abnormal (arsenite(3-))

Organism: Saccharomyces cerevisiae S288C
Source: Saccharomyces Genome Database phenotype annotations

Genes whose perturbation gives this phenotype (1):
- CUZ1 (Cuz1p): null, classical genetics, impaired in the clearance of stress granules relative to wt in cells subject to arsenite treatment f PMID:29804830

Parent terms: is a subcellular morphology: abnormal
